Organism: Homo sapiens
Source: Enrichr library CCLE Proteomics 2020
Set type: proteins with high abundance in a cell line or tissue by mass spectrometry
Resource: https://portals.broadinstitute.org/ccle

Genes (421):
CMTM3, CENPK, MEGF8, IDS, MYL6B, CMTR1, BPGM, RTEL1, XRCC5, GLIPR2, TSPY10, PARD6A, RBKS, APOBEC3G, TMEM237, EEIG2, KCNN3, TBC1D25, DCAF8, FKBP14, SHISA4, ZNF227, FTO, UFC1, DCLK3,
CPNE8, ROMO1, TRIM5, SLC4A1AP, OGFOD1, LRP6, RFNG, BUB1, ZNF512B, ELOB, PPOX, ZNF512, CACNB2, ZBED1, SIPA1L1, RAB7B, TBCB, ATXN3, DHRS4L1, MPND, BCAS3, FGG, NOP10, MAP3K20, RASSF4,
LDAF1, MARCHF7, ALS2, TFPI, BPHL, ALKBH6, PACS1, CCDC18, TOP2A, SSU72, SGTB, CHEK2, TRIM55, NKAPD1, LIX1L, MCM10, TBPL1, KLHL20, YLPM1, RAPGEF4, NME4, GRB14, PDE8A, PRADC1, VHL,
DHX38, MAP2K5, NEGR1, TPP1, TP53BP1, ACOT2, ZNF701, FHL1, MTCL3, CCDC102A, ACD, NTN4, KIAA1549L, AKAP17A, IFT20, RB1CC1, PLEKHN1, TOPAZ1, USE1, LTBP4, ABCB5, CCHCR1, EXD2, SLC25A44, RARA,
SAMD4A, FKBP10, CCDC126, KMT5A, NPTXR, EPB41L2, DHRS4, ZFHX3, BASP1, FICD, CNOT6L, CUTA, RAF1, RTCB, CBX6, UBE2C, ZKSCAN2, STARD7, MANEA, ISCA2, PLLP, TMED8, CSNK2B, NPR3, ZBTB25,
BTN2A1, KHNYN, IL15RA, BOLA3, ZFYVE19, GAGE2A, DXO, HYAL2, KANSL1L, TXNDC5, HHIPL2, HSBP1, APBB1, GAS2L1, ZKSCAN5, DHRS7, ACBD4, MAP7D3, LRWD1, SCAND1, HIBCH, DYNC1I2, RCCD1, ZNF48, NFU1,
GLI1, OSGEP, EPN1, CLTB, ZBED6, BNC2, ZNF451, DDX1, TPRKB, OLFML2B, DNAL1, ZSCAN31, CNKSR1, THTPA, PDIA6, MRNIP, MTCL2, RTN4R, ANTXR1, AGAP1, RPE, HIRIP3, CFTR, ATAT1, CRACD,
RTRAF, GDPGP1, XRCC6, PUS3, EME1, ARSA, TPK1, AHSA1, ARL2BP, SIRT1, APOBEC3F, MCM9, IFT27, SNX14, DEPDC7, TCP11L2, FAM221A, GHDC, SP110, ISYNA1, BCS1L, EDC4, CCDC112, NTAQ1, PARP2,
RAB39A, SMPD1, SHROOM4, PEX10, PHYH, MRPL12, SLC47A1, GTF2A2, PHF21A, VWA5A, FKBP7, MUC19, PLEKHH3, TMEM219, NR2C1, GLIS3, CGAS, TLK1, PFDN4, TIMM10, GRAMD1B, FNDC1, KLK5, STX16, HAX1,
CTSG, CEP95, ELL3, NYNRIN, PLSCR4, CYTH1, STAT3, RFLNB, CWC25, NPM3, FBXL8, DHX16, NAGA, TUT1, RFWD3, KIAA0586, PSMC3IP, NUTF2, SRP9, GALNS, RNF26, ARHGAP22, IFNAR2, CMIP, DNAJC17,
STAMBP, MYPOP, TTC33, SPSB2, RERE, SEPHS1, DLGAP5, IRF2BPL, GNPTG, UROD, TRIP11, NFAT5, GGT7, LANCL1, DYNC1LI2, IGFBP4, CDKAL1, HSDL1, HINT3, UBE2B, LENG8, WDHD1, TSLIG2, STC1, PPM1G,
MT2A, DYNLT1, CD83, TRIP10, RTF1, JRK, EOGT, MTA3, TGOLN2, SFMBT1, POLL, WDCP, SNX6, GLA, COL22A1, ULBP1, TIMM9, PXK, TEPSIN, FGB, CPNE2, TMEM92, BLTP2, DNAJB2, TIMCC,
TIMM8A, ZNF562, GNPTAB, TXN2, CDC6, MCRIP1, DYNLRB1, NOL3, FGA, JMJD6, C10orf88, SIPA1, VMA22, MPP3, CMC2, DCAF8L2, PON1, TRIB1, TPM3, KCNV2, ETV1, LRP10, PFDN2, B4GALT3, RECK,
ACYP1, TXNDC12, DNMBP, CDCA4, LRP11, DNASE1L1, UBE2G2, RPS4Y1, NIT1, RANBP10, FAM133A, DOCK4, REM1, TICAM1, ATG9B, RHPN1, BRPF3, ANKS3, ZBTB20, PECR, CTBS, BNIP3L, HIF1A, NHEJ1, INTS6L,
ITGB5, RIMOC1, CR1, LTAP1, SLC33A2, WDR55, ALDOC, HAVCR1, VPS4A, GMPR2, FAM50B, HSD3B7, IL27RA, TCEA2, CHD8, WRAP53, FZD4, KIAA0319, BICC1, DDAH2, RAD54B, ACTN1, ITSN2, GCHFR, UBE2A,
NPLOC4, STAM2, AOAH, MINDY1, WNT7A, KMO, MEAK7, DCLK2, PPT2, PPM1F, THSD4, HMOX1, MUTYH, SRGN, WDTC1, POGLUT3, RBPMS2, CYP24A1, GPRIN3, ZBBX, FBXW2, FKBP8, ARSB, CD99L2, PITPNC1,
DERL2, MT1G, ABITRAM, RGMB, RING1, PCDHGB2, MICB, WDR59, KIN, C14orf119, GRIA1, SPAG1, TRAK1, SLC25A21, SULT2A1, PTBP1, CCN2, KTN1, PSAPL1, VSIG10L, CHN1

Gene set: NCIH2030 LUNG TenPx18
